GO term: primary cell septum
Species: Candidozyma auris
Database: Gene Ontology annotations
Description: A cell septum that forms following nuclear division.
Identifier: GO:0000936
Parent terms: is a division septum
Aspect: cellular component
Evidence codes: IEA electronic annotation

Genes annotated directly (2):
- B9J08_002109: located in, IEA
- FKS1: located in, IEA
